# transition metal ion binding

Organism: Xenopus tropicalis
Source: Gene Ontology annotations
Aspect: molecular function
Further genes annotated only to more specific terms: 1048
Evidence codes: IEA electronic annotation

Binding to a transition metal ions; a transition metal is an element whose atom has an incomplete d-subshell of extranuclear electrons, or which gives rise to a cation or cations with an incomplete d-subshell. Transition metals often have more than one valency state. Biologically relevant transition metals include vanadium, manganese, iron, copper, cobalt, nickel, molybdenum and silver.

Genes annotated directly: enables, IEA (11):
- s100a16 (S100 calcium binding protein A16)
- LOC116406930 (trichohyalin-like)
- aplp2 (amyloid beta (A4) precursor-like protein 2)
- LOC100494223 (protein S100-B)
- aplp1 (amyloid beta precursor like protein 1)
- s100a13 (S100 calcium binding protein A13)
- app (amyloid beta precursor protein)
- LOC116406777 (protein S100-A13-like)
- alkbh8 (alkB homolog 8, tRNA methyltransferase)
- s100p (S100 calcium binding protein P)
- LOC100494786 (protein S100-G)

Identifier: GO:0046914
Parent terms: is a metal ion binding
Child terms with annotated genes: iron ion binding (198); copper ion binding (32); zinc ion binding (789); nickel cation binding (2); manganese ion binding (26); molybdenum ion binding (5); cadmium ion binding (1); cobalt ion binding (1)
